Imipramine Metabolism Pathway
Mus musculus, PathWhiz, Enrichment Map gene sets

Identifier: PW000601
Note: members projected from human orthologs

Genes (6):
Slc6a2, Cyp2c50, Cyp1a2, Slc6a4, Cyp3a16, Cyp2d22
